Benzamide
Homo sapiens, DSigDB

Evidence: PubChem bioassay activity

Targets (1):
- DRD1 (dopamine receptor D1)
